spindle pole
Arabidopsis thaliana, Gene Ontology annotations

Either of the ends of a spindle, where spindle microtubules are organized; usually contains a microtubule organizing center and accessory molecules, spindle microtubules and astral microtubules.

Identifier: GO:0000922
Parent terms: is a cellular anatomical structure; part of spindle
Aspect: cellular component
Evidence codes: IBA biological aspect of ancestor; IEA electronic annotation

Genes annotated directly (2):
- AT4G21820 (binding / calmodulin binding protein): is active in, IBA
- MOR1 (ARM repeat superfamily protein): is active in, IBA

Genes annotated directly: located in, IEA (18):
- AT1G20570 (Spc97 / Spc98 family of spindle pole body (SBP) component)
- AT2G42230 (C-CAP/cofactor C-like domain-containing protein)
- AT3G43610 (Spc97 / Spc98 family of spindle pole body (SBP) component)
- AT3G57890 (Tubulin binding cofactor C domain-containing protein)
- AT5G17410 (Spc97 / Spc98 family of spindle pole body (SBP) component)
- AUR1 (ataurora1)
- AUR2 (ataurora2)
- CCP1 (P-loop containing nucleoside triphosphate hydrolases superfamily protein)
- EB1a (microtubule end binding protein EB1A)
- EB1B (end binding protein 1B)
- emb1427 (Spc97 / Spc98 family of spindle pole body (SBP) component)
- GCP4 (GAMMA-TUBULIN COMPLEX PROTEIN 4)
- MAP65-2 (microtubule-associated protein 65-2)
- MAP65-4 (microtubule-associated protein 65-4)
- MAP65-7 (microtubule-associated protein 65-7)
- MAP65-8 (microtubule-associated protein 65-8)
- MAP65-9 (microtubule-associated protein 65-9)
- SPC98 (spindle pole body component 98)
